Disease: congenital disorder of glycosylation Ii
Species: Homo sapiens
Database: Rat Genome Database disease ontology annotations
Description: A congenital disorder of glycosylation I that is characterized by iris coloboma, cataract, infantile spasms, developmental delay and abnormal coagulation factors and has material basis in compound heterozygous mutation in the ALG2 gene on chromosome 9q22.
Identifier: DOID:0080561
Synonyms: ALG2-CONGENITAL DISORDER OF GLYCOSYLATION; CDG1I; CDG Ii; CDGIi; congenital disorder of glycosylation 1i; congenital disorder of glycosylation type 1I
Parent terms: is a congenital disorder of glycosylation type I; is a autosomal recessive disease
Evidence codes: IAGP association of genotype and phenotype

Genes annotated directly (5):
- ATP6AP1 (ATPase H+ transporting accessory protein 1): IAGP from ClinVar PMID:25741868
- DICER1 (dicer 1, ribonuclease III): IAGP from ClinVar PMID:19556464
- VMA22 (vacuolar ATPase assembly factor VMA22): IAGP from ClinVar PMID:24033266; IAGP from ClinVar PMID:26833332
- ALG2 (ALG2 alpha-1,3/1,6-mannosyltransferase): IAGP from ClinVar; IAGP from OMIM; IAGP from ClinVar PMID:25741868; 1 more
- VMA12 (vacuolar ATPase assembly factor VMA12): IAGP from ClinVar PMID:25741868
